microRNA set: chr15 399151 408050
Species: Gallus gallus
Database: miEAA, miRBase Cluster precursor

microRNAs (4):
- gga-mir-130b
- gga-mir-130a
- gga-mir-301a
- gga-mir-454
